# voltage-gated calcium channel activity

Organism: Saccharomyces cerevisiae S288C
Source: Gene Ontology annotations
Aspect: molecular function
Evidence codes: ISS sequence or structural similarity

Enables the transmembrane transfer of a calcium ion by a voltage-gated channel. A voltage-gated channel is a channel whose open state is dependent on the voltage across the membrane in which it is embedded.

Genes annotated directly (1):
- CCH1 (calcium channel protein CCH1): enables, ISS PMID:9343395

Identifier: GO:0005245
Synonyms: depolarization-activated voltage gated calcium channel activity; depolarization-activated voltage-gated calcium channel; depolarization-activated voltage-gated calcium channel activity; voltage gated calcium channel activity; voltage-dependent calcium channel activity; voltage-gated calcium ion channel activity
Parent terms: is a calcium channel activity; is a voltage-gated monoatomic cation channel activity
Child terms with annotated genes: high voltage-gated calcium channel activity (1)
